Gene list: VA7(WBbt:0004860)
Species: Caenorhabditis elegans
Database: WormEnrichr library Anatomic Associations WormBase 2018
Set type: genes associated with an anatomical structure

Genes (9):
- dbl-1 (Protein dbl-1)
- del-1 (Amiloride-sensitive sodium channel subunit alpha;Degenerin del-1)
- bnc-1 (Basonuclin zinc finger protein homolog)
- unc-17 (Vesicular acetylcholine transporter unc-17)
- cfi-1 (AT-rich interactive domain-containing protein cfi-1)
- ace-2 (Carboxylic ester hydrolase)
- unc-6 (Netrin unc-6)
- cho-1 (High-affinity choline transporter 1)
- pag-3 (Zinc finger protein GFI1 homolog pag-3)
